Organism: Homo sapiens
Source: ChEA3 tissue library, muscle
Content: genes co-expressed with the factor in samples of this tissue

Co-expressed genes (300):
FGFR4 SEMA6B SKP2 UHRF1 LDLRAD3 CDH15 JAM3 OLFML2B MYOD1 CCND3 PPM1F WDR5 RP1-302G2.5 NGFR GAS1 AGPAT5 ASS1 DLL1 CDK5R1 SPRY2 SRSF6 RTKN TCF3 PURB SAPCD2
EDN3 CDON DBH RAD21 GPR153 LZTS1 CDK6 GATAD2A PPP1R14B DDX27 EZH2 LMNB2 CYRIB KIF15 MAPK15 ADGRA1 PGBD5 MICAL1 SAMD5 EBF3 HS6ST2 OXER1 ETV4 ARHGEF2 SLF2
NUCLEOLIN CCNG2 SPATS2L RP11-424C20.2 CORO7 OTOF MKI67 PSRC1 EFHD2 HJURP NRXN2 MYCL CENPO TSPAN12 PCDHB6 HMGN2P17 UBTD2 MEGF10 CHRNA1 TRIL PDCD11 LMNB1 MSTN EEF1A1P6 INS-IGF2
PRKX NUP188 SP3P RBBP4P5 KIAA1549 PDLIM4 ILF3 LRTM2 SARDH RPL37A PEG3 PHF19 NET1 NCAPD2 HEYL TBC1D16 GPM6B RPL13P PIMREG CD82 RPL12 SMC2 ACTBP9 OR8G3 PPRC1
RP11-320N7.1 HNRNPA1P65 MEST SGO2 TRAF4 RPL12P38 HNRNPA1P39 EEF1A1P33 KLRC2 QSOX2 ZNF668 IGFBPL1 ARHGAP39 NOLC1 SET ORC1 TCF12 RBBP4P4 NBPF4 MUM1 NES MTSS2 CEACAM21 CDCA8 CUZD1
RPS2P48 HNRNPA1P55 SYNCRIP GPR156 ZNF488 CAD RP11-589F5.4 PRPF38A CTAG2 XRCC5 IGF2 CELA2B WDR75 NCKAP5L DNMT1 RPL36A-HNRNPH2 TTLL4 KCNF1 DCX HNRNPA1P2 C1QTNF2 RASGEF1C KIF18B RP11-405A12.1 DTX4
CCT6A OLA1 CNOT9 ZNF887P CLCN5 HNRNPKP4 UBE2SP1 CCDC88A NPM1P31 RP11-494M8.1 LSP1 FMN1 MYOG HNRNPA1P32 HNRNPA1P9 LA16C-349E11.1 DBF4 NME1-NME2 GNG2 CENPA CTAG1B KRTAP3-2 HNRNPA1P30 CTAG1A GAGE2A
CSNK2A2 KIF24 LHFPL3 FAM171B SYT8 SPRY4 GAGE1 AC243687.1 EEF2 XAGE1A RPSAP61 HNRNPA1P51 WASF2 GTF3C4 ZNF286A RP11-193H5.2 DDX39A DSCR4 DUSP6 ZNF849P EIF4A1P4 PEG10 RP11-124D9.1 XAGE1B KCNK5
TUFMP1 DBX1 HNRNPA3P3 DSCR8 ARHGAP11A PRAME PLCG1 EIF4A2P4 HNRNPA1P28 STMN1 RPL7AP58 PTMAP3 CDC25B EEF1A1P13 CTD-2033A16.2 KRT80 AC022210.2 RRM2 CIMIP2A SPRED2 BUB1B NECTIN1 OLFML2A RP11-386G11.11 HNRNPA3P5
WDR82 AC103563.3 KCNC1 KLRC3 MED15P6 CXorf49 CXorf49B TOP3A CT45A2 EIF4A1P5 ASS1P9 RP11-312J18.5 SLC25A5P3 DRGX AC007325.3 AC023491.1 YWHAZP2 MAPK8IP1 VASH2 DLX1 MED15P1 MAGEA6 PBX4 HNRNPA3P14 ACTG1P15
SRSF3 ASH2LP1 HNRNPA1P38 XRCC6P4 RPL7A TOP1MT HNRNPA1P22 CFL1P2 RP11-402P6.12 OR7C1 KREMEN2 HNRNPA1P64 UBE2MP1 GAGE12J ATAD2 HNRNPA1P23 KRT40 RCC1 CPSF4 KIF2C TCP1 SOX11 CH507-42P11.8 AC004129.9 RP11-267D19.2
MYC MEX3D RP11-669B18.1 UTS2R SEMA4C HHIPL2 RP11-533F5.2 SNX18P14 HNRNPA1P42 NPM3 RP11-196G11.1 AC073900.4 GID8 MAGEA11 DSCC1 HNRNPA3P4 RP11-564D11.3 RP11-956J14.2 SSTR5 BRD3 CNIH2 NF1P4 RPL37 TOE1 RPS11P7

Transcription factor: SOX8 (SRY-box transcription factor 8)
